Transcription factor: Setdb1 (SET domain, bifurcated 1) (part 1 of 3)
Species: Mus musculus
Database: TFLink, small- and large-scale evidence

Targets (7736):
Casd1, Eef1b2, Dact3, Pitrm1, Zfp68, Fan1, Zrsr2-ps1, Rps6kb1, Gtf2h2, Calcrl, Poc1b, Zfp622, Mylip, Gm14401, Lax1, Ndufb11, Dennd6b, Zfp653, Nmrk1, Lratd2, Mif4gd, Hsd3b7, Rpp25l, Cops7a, Zfyve1,
Gm17349, Spry2, Nlgn1, Polr2j, Cux1, Plekhm1, Chil6, Sik2, Babam2, Gna13, Wdr77, Fcf1, Zng1, Dnai2, Gadd45a, Ddx56, Pagr1b, Ykt6, Ugt1a6a, Sgk3, Amigo3, Itgbl1, Spef2, Emsy, Zbp1,
Bmp2k, Cyp2d22, Uros, Pdk2, Ecpas, Slc23a2, Dis3, Ly6e, Slc26a2, Acr, Cdan1, Polr3k, Gpaa1, Rce1, Pak1ip1, Tmem106c, Lgals9, Rhof, Rpia, Wdr90, Lrrc75a, Vapb, Slc35h1, Stard8, Mcm7,
Oxa1l, Gnaz, Trmt6, Shld1, Rbbp6, Gm10715, Ell3, Bud23, Wdr74, Ece1, Camk1d, Gne, Jdp2, Mettl3, Zfp87, Cnr2, Atp5po, Lrrc8c, Wnt11, Taf1b, Chkb, Fgf20, Zdhhc16, Arhgap22, Celf2,
Esco2, Rnpc3, Gramd4, Msh2, Terf2ip, Dnajb12, Atp5mf, H2-T13, Cibar1, Med1, Fnbp1, Tmem268, Cpq, Fbf1, Zfp182, Pi4ka, Zfp64, Gm20538, Sdk1, Alad, Aimp2, Supt7l, Ppm1j, Uqcc1, Hscb,
Entrep2, Poli, Fam219b, Pard3, Sgpp1, Txndc9, Sema5b, Xpc, Hap1, Uroc1, Park7, Yap1, Sptan1, Mipep, Hdlbp, H2bc3, Tmem62, Eif2b3, Pnpla3, Tpgs1, Slc36a1, Syn2, Alkbh2, Golga3, Pacs2,
Mcm3ap, Sf3a1, Ifitm2, Akt1s1, Dctn6, Psmc6, Ccdc47, Eprs1, Cdin1, Taf11, Rusc1, Dnase1l3, Tle6, Dhfr, Vash1, Rnpep, Antxr2, Fmn1, Spop, Mpc2, Bod1l, Epdr1, Kif5c, Mei1, Cad,
Cyp2c70, Hook2, Eefsec, Snapc5, Ints5, Uggt1, Nek9, Wdr3, Myl4, Banf1, Acsf3, Irf9, Lcp2, Apaf1, Lzts2, Prex1, Cdc42ep3, Itpr1, Pdcd2, Slfn9, Zfp341, Mocs3, Eif3g, 9530068E07Rik, Gm42688,
Nhlrc4, Dbnl, Zfp708, Samm50, Pank1, Adam10, Rexo4, B3galt5, Ahdc1, Batf2, Cops8, Amz1, Nsmce4a, Galnt9, G430095P16Rik, Rnps1, H2ac6, Atxn7l1, Cry1, Hoxa11, Nkd2, Ndufaf3, Inip, Slirp, Ctnna3,
Zdhhc5, Galt, Cdk5r1, Arid2, Eeig2, Csrp1, Plgrkt, Gtf3c1, Aff1, Klhl20, Mtf2, Haus8, Nrbp1, Cpz, Ap4m1, Sgsm2, Rnf220, Upp2, Pxk, Synj1, Ppp1r10, Dhx8, Bid, Borcs7, Mc1r,
Gata3, Dlx6, Rab24, Gm3336, Snx10, Coa4, Vps45, Hdhd3, Gramd1b, Ccdc167, Chrdl2, Cdc16, Eif4a1, Mafb, Tlr5, 4933406P04Rik, Alkbh4, Dcaf5, Fdft1, Ppp1cc, Neurog1, Parl, Lig4, Zcchc4, Rnf145,
Gm10382, Mettl15, Ssu72, Tbc1d13, Rad50, Dcaf10, Impact, Casp8ap2, Wbp11, Nbr1, Gak, Nkap, Vrtn, Gm10392, Mafa, Eif5a, Ago3, Gars1, Slco1a7, Nol10, Ciao2a, Txn1, Nipbl, Brix1, Map3k5,
Eif4a2, Rprd2, Mrps21, Rap1gap, Tmem218, Slc66a2, Uaca, Rbm46, Serpini1, H2ac11, Vti1a, Ryk, Pir, Rd3l, Xylb, Ptp4a2, Ryr1, Prpf18, Wfdc10, Sav1, Uso1, Lonp1, Gale, Dmxl2, Usp34,
Rtp4, Fkbp15, Fam8a1, Shcbp1, Ubxn1, Mterf1a, Slc39a9, Scfd2, Rnh1, Gm4924, Rps5, Mrnip, Fbxl12, Drc3, Snx1, Birc2, Cul5, Cep350, Adprm, Stard6, Ice2, Timm21, Cracdl, Dnajc16, Hbs1l,
Minpp1, Zfp950, Ltbp2, Fig4, Zwilch, Chmp3, Crip2, Ahi1, Zmym4, Mtrf1l, Ubl7, Naxd, Akr1b10, Arrdc1, Kctd10, Tril, Cyfip2, Zfp422, Xylt2, Fbxw7, Mtres1, Cstf2, Etv6, Fbxl3, Actn4,
Hes1, Ipo11, Arl8b, Nup155, Pigu, Dnm3, Sec22b, Eif2b4, Abca13, Rpp21, Abcc12, Tex29, Chst12, Pts, Srek1ip1, Pate11, Pxn, Magi2, Nol12, Zfp787, Kat5, Wrap73, Chd8, Tm4sf5, Gm5444,
Slx1b, Yjefn3, Axdnd1, Pebp1, Kcnh1, Nek6, Espl1, A630001G21Rik, Pbrm1, Nars1, Pip4p1, Slc6a7, Itga8, Pou6f1, Myl6b, Gtf2ird2, Thumpd3, Cep95, Copb1, Usf2, Sufu, Rest, Mpped1, Emc6, Ppp1r3e,
Naa40, Chp1, Bcl2l1, Ppcdc, Rnf5, Gpd2, Nr1d2, Pask, Med10, Wdr45b, Ankle1, Itgb6, C2cd4c, Lat, Tafa3, Nsun6, Mgat5b, Atp13a2, Mettl6, Trpc6, Rhbdd1, Rinl, Gm42420, Dnajc30, Uba2,
Or10v9, Nfkbid, Rnaseh1, Piezo1, Cebpzos, Flywch2, Plekhb1, Ifi204, Ccser1, Oxr1, S100a6, Man2a1, Astn1, Chchd2, Mettl5, Lrfn4, Rhot1, Baz2b, Btbd6, Mettl1, Creb1, Jkamp, Ptgr3, Tmem160, Abcd1,
Cd2ap, Psd4, Zmynd11, Atp5mg, Tmem116, Plcz1, Dcph1, Foxk1, Mvk, Kmt2e, Nsf, Ccdc158, Eps15l1, Mrps31, Tma7, Kif9, Cant1, Elp4, Capn10, Ndufa7, Rbm17, Bbs9, Taf1c, Sec14l1, Prrt1,
Exoc7, H2bc22, Osgep, Dtnb, Prrg4, Kif20b, Pcsk7, Pak2, Crk, Mapk1ip1, Tbxas1, Nisch, Nop9, Coil, Dctn2, Nrep, Slc25a12, Sptssa, Slc6a20b, Phlda3, Ric3, Gadd45b, Stxbp6, Hemk2, Zyx,
Vim, Zbtb18, Castor2, Wdr73, Slc7a6os, Gm10762, Xrn2, Cd80, Hcfc1r1, Aplp2, Cfap57, Spata20, Plekhg1, Kiaa0100, Hdac8, Clns1a, Smim8, Apex1, H2-Q4, Rtn4, Prpf40a, Mkrn1, Shfl, Usp49, Ucp2,
Cldnd1, Myl9, Atg14, Prpf6, Trim25, Pcmtd2, Rpe, Cacna2d2, Fv1, Nr2c2, Odc1, Dap3, Sike1, Dtd2, Cbx1, Nr1h3, Sash3, Serf1, Patz1, Zfp706, Ric1, Ctla2b, Fdx2, Elmod2, Pear1,
Ipo8, Lrrk2, Zranb1, St7l, Tbc1d23, Prrg2, Ccrl2, Slmap, Septin7, Myo15a, Zfp777, Tex10, Cd93, Mpg, Tob1, Gm21836, Tmem237, Slc39a6, Nfkb1, Max, Map2k4, Ankrd37, Irak2, Tcte2, Mrps23,
Bap1, Tyw1, Fbxw11, Dock10, Tspan18, Sema4b, Smad6, Klf10, Mob3b, Trappc3, Prss50, Ms4a7, Abhd14b, Nono, Galnt11, Hyou1, Rpp38, Wdr75, Nop58, Sema3c, Ino80b, Ube3c, Tecpr2, Bcl7c, Ube2c,
Manf, Gtf2f1, Cpne8, 4930522L14Rik, Atp5mk, Slc37a3, Tm9sf3, Cpsf1, Ddx4, Ramp1, Nae1, Mycbp, Rabgef1, Mrpl51, Dhx36, Arl16, Rad54l2, H3-3a, Erbb3, Mrpl11, Gm10717, Slc39a10, Cenph, Etl4, Tmcc2,
Dnajb5, Ston1, Prpf3, Mapkapk5, Ankrd52, Wdr89, Zfp804b, Prdm6, Mast3, Ppp3cc, Stx18, Mmut, Akip1, Cops6, Smc2, Rc3h1, Sh3glb1, Hexim1, Chtf18, Gspt1, Napepld, Serinc1, Dync2i1, Prdm15, Dhrs3,
Brd2, Lrig2, Uba5, Tstd3, Hgfac, Aplf, Eny2, Cfap45, Dnaaf10, Mrpl46, Acoxl, Zcwpw1, Lca5l, Inhca, Tex30, Myh7b, Dennd2b, Mrpl34, Dlec1, Cd200r1l, Med8, Wnk2, Zfp142, Epc2, Mov10l1,
Sdhd, Gltp, Snx5, Trappc6b, Stag1, Nkx1-2, Supt5, Gpat3, Heatr3, Stard7, Hikeshi, Fam133b, Cops3, Mrc2, Mtnd3, Abhd17b, Calhm6, Phf7, Rnf25, Ints1, Pfkfb2, Atp5pb, Dnajb11, Zfp266, Sag,
A930033H14Rik, Dhrs9, Fev, Nfe2l1, Cemip, Ranbp6, Dock8, Slitrk5, Comtd1, Jam2, Cmpk1, Mon1a, Adck2, Rad51, Zcrb1, Rps7, Sort1, Katnip, Rasa1, Rcsd1, Map2k5, Abcc5, Aldh7a1, Irf2bp2, Styk1,
Ddx11, Ddx55, Sidt2, Il6, Dll1, Maip1, Pcyox1l, Ppargc1b, Snai2, Mei4, Ifi213, Tmt1a, Nop16, Lgals4, Trmt9b, Erc2, Khdrbs1, Zfp36, Ints14, Thy1, Adck5, Sulf2, Ccna2, Mrpl40, Scml4,
Ptpn3, Tbpl1, Rfc4, Fank1, Mtrf1, Pabpc1, Col26a1, Kdm5c, Prdm1, Cd1d1, Srsf9, Lrrc56, Cep164, Gm37240, Cnnm2, Plscr1, Bnip3l, Srrm1, Epo, Arid3a, Meaf6, Pou2f2, Pet117, Xpot, Rundc1,
Tlr4, Spag9, Asap1, Ikbke, Tbc1d4, Sucla2, Ttll11, Gsn, H6pd, Ddx27, Lztr1, Cav2, Traf3, Senp1, Trp53i13, Slc30a6, Grpel2, Naa20, Col4a2, Prame62, Lamb2, Sh2b2, Mterf4, Hmcn1, Lrrc49,
Tbrg4, Asb15, Ndufv2, Ift70a2, Fem1a, Asb3, Tsku, Srbd1, Itpkc, Spring1, Or4d10, Taf7, Ptgs1, Cobll1, Zfp319, Hus1, Hilpda, Xirp1, Tpd52l1, Sfr1, Ncmap, Dnajc5, Alg2, Prelid1, Pick1,
Emid1, Nde1, Zfp229, Dcp1a, Pcgf1, Prss48, Nmnat1, Arsg, Erp29, Sntb2, Cdc26, Ccz1, Atp2b4, Stip1, Mettl13, Mindy1, Bcl9, Ctsb, Eif3k, Nkg7, Cdk5rap2, Ttyh1, Lin7c, Igkv9-124, Gm10190,
Gm43720, Ccl2, Dpf2, Pus10, Sft2d2, Stpg1, Pcnx4, Tunar, Tuba1a, Ctla2a, Zfp82, Dad1, Ddx1, Asb6, Slc9a8, Mien1, Bcar3, Zfyve27, Prkaa1, Ccni, Ube2e2, Agtpbp1, H2-T10, Aff4, Lrrc57,
Ncapg2, Vpreb1b, Lrrc71, Sfi1, Nat8f3, Dek, Cox20, Sbk1, Akap10, Sh2d6, Plekha5, Aurka, Tgif1, Ddx25, Usp46, Rab5b, Chek2, Erbin, Brms1l, Mxd4, Tjp2, Sirt3, Bscl2, Ppm1l, Gm29427,
Ppif, Nop53, Apmap, Mrm1, Ssc4d, Zfp677, Fbxo47, Cops4, Crybg1, Orc5, Caprin1, Lrp2, Khnyn, Rfk, Etfa, Poglut1, Dkk1, Pdpk1, Plxnd1, Guca2b, Tox4, Cpne2, Micu2, Hk2, Trap1,
Fntb, Rbpms, Hmga1, Mob2, Ankrd39, Zdhhc14, Bin3, Tada2a, Map4k3, Dst, Chd3, Efhd2, Gpr55, Dyrk2, Sra1, Ergic3, Adgrl2, Stau2, Ldb1, Snx33, Cish, Cfap157, Catsper2, Sdhc, Ptbp1,
Ascc2, Dusp26, Cbr3, Syn3, Cyp8b1, Nsa2, Atf3, Kansl2, Dpp7, Zbtb45, Gata4, Wdr25, Pik3cd, Kbtbd2, Adh1, Fam217b, Map9, Cd40, Pkp4, Pip4p2, Slc25a33, Zdhhc21, Fam241b, Il27ra, Dcun1d5,
Thsd1, Gm29609, Tmed4, Cyb5b, Qki, Tmem64, Crim1, Antkmt, Prss36, Pigm, Hoxb6, Vac14, Sfpq, Calm1, Ripor1, Cep20, Clcn2, Mrpl19, Tbc1d10c, Smim12, Rps13, Cep68, Zdbf2, Rps20, Rps26,
Apobec4, H2-T24, Cmss1, Scamp3, Srrt, Pdzd11, Cbs, Slco5a1, Pura, Nkx2-1, Bbs5, Nub1, Atf7ip, Phf20l1, Zfp687, Kdm2b, Golga7b, Hagh, Psmd13, Hibadh, Ccnh, Usp15, Smim22, Gfra2, Sybu,
Lcor, Cfap46, Rabgap1, Ap1m1, Hcls1, Clu, Map1lc3b, Gm9958, Vps33b, Prf1, Ndufa10, Nckipsd, Ercc5, Rplp0, Homer3, Susd4, Pde4d, Iqck, Zbtb8os, Phip, Krr1, Tmem39b, Dmxl1, Mndal, Ywhae,
Dcakd, Wdr47, Ube2s, Atf1, Fastkd5, Sdf4, Ttbk2, Rnf187, Gnai3, Zfand2a, Arl4c, Dxo, Cnksr1, Dvl2, Ift56, Slc35a1, Irf2, Lgals3bp, Cnnm3, Lyrm1, Yju2b, Man1c1, Txnip, Tacc1, Znhit3,
Dhodh, Neb, Sergef, Cblc, Elf1, Phf14, Foxf2, Krt8, Kpna2, Adam11, Aurkb, Atrnl1, Bora, Tmem165, Cdkal1, Tab2, Gatc, Gemin4, Kcnk3, Ckmt1, Gypc, Plcb4, Rps6ka1, Bag6, Lrba,
Pcgf5, Gimap7, Washc2, Wwox, Pcca, Cercam, Gbp4, Pmpcb, Ubr4, Itgb1, Swsap1, Atg2a, Serpinf1, Otulinl, Ms4a1, Arv1, Mrps27, Midn, Cep41, Pitpnm2, Egf, Gdpd2, Mfsd6l, Dhx33, Prep,
Zfp429, Zfp58, Cops2, Nuf2, Ca13, Tufm, Pdgfd, Asf1b, Tirap, Rnf17, Fam163b, Zfp959, Fem1b, Samd4, Gm6034, Mgst2, Shq1, Adsl, Mex3b, 2210418O10Rik, 1700012A03Rik, Purb, Dusp23, Capn5, Plekhg3,
Usp9x, Nr1d1, Alyref2, Trim8, Dcaf6, Capzb, Btnl1, Mfge8, Pde4a, Litafd, Ppia, Pex12, Gap43, Foxf1, Jakmip1, Slfn8, Dnaja1, Mapt, Zfp770, Stoml2, Cgrrf1, D1Pas1, Plekha1, Ccn3, Golph3,
Zfp593, Cds2, Gm9955, Ints10, Timm17a, Urm1, Gimap8, Trip4, Rae1, Rps17, Tnpo3, Cd244a, Trim26, Myl3, Ndfip1, Zfp850, St8sia1, Fbxl4, Fbxw17, Cbx7, Acsl5, Ndel1, A4galt, En1, Unc50,
Rasgrp4, Tmem168, Smurf2, Actr1b, BC106179, Ppm1m, Hrh1, Igf2r, Spag6, Them4, Meis1, Atn1, Lpl, Rps25, Bcap29, Clpb, Cd276, Stil, Trappc9, Wdhd1, Gnao1, Eif3m, Nup93, Recql5, Cfap97,
Wbp4, Heatr5a, Slc2a1, Fbxo42, Dazap2, Niban3, U2surp, Pnpla7, Dgkz, Med20, Magi1, Mtcl1, Psmd2, Synm, Fbxw8, Depdc5, Zc3h10, Cep131, Bcdin3d, Uqcc2, Otud6b, Isg20l2, Rbm39, Crppa, Nbl1,
Gm20403, E2f3, Cmtm7, Mysm1, Sdad1, Ecd, Runx3, Upf1, Shisa7, Snx17, Ptges3, Rin3, Hoxc10, Derl1, Nagpa, Bin1, Rpl37, Prpf19, Mttp, Banp, Ceacam2, Barhl1, Ptpn9, Myo18a, Thrap3,
Unk, Orc6, Vipas39, Cebpz, Rybp, Rps6ka5, Zfp689, Bcor, Slc35e4, St6gal1, Wee2, A930004D18Rik, Dram1, Xpo4, Ctnnd1, BC049762, Stat3, Dnm1l, Tent2, Lipa, Pcm1, Speg, Zc3h6, Map7, Cdkl3,
Paxbp1, Mt-Cyb, Tmem128, Mxra8, Fam3b, Scai, Rbp4, Kctd5, Hspg2, Zfp930, Prkcb, Tmed2, Ahcyl2, Trim68, Zfp958, Ferry3, Morf4l2, Fcho1, Dhrs11, Fastkd3, Noazfp, Npc1, Cand1, Gm10549, Map3k3,
Srsf4, Ido2, Smarca5, Sptlc1, F13a1, Ppp1r18, Acad8, Arpc4, Tfeb, Mib2, Irx6, Mast4, Exoc1, Nfkbil1, Cdt1, Thsd7a, Hcfc1, Tsfm, Rab44, Polr1b, Otub2, Ca7, Abl1, Akr1c13, Polr2h,
Psmf1, Dmrtb1, Stag2, Tmed9, Irak4, Osbpl11, Bcat1, Cbx2, Qrsl1, Ncln, R3hcc1l, Ap3b1, Mrps11, Tesmin, Lman1, Qars1, Trim44, Ubr1, Pdgfc, Rsbn1l, Gle1, Bacc1, Lin9, Tssk6, Klhl28,
Camk2d, Ccnq, Cdkl4, Rad1, Mroh1, Txn2, Hexa, Tnfrsf13c, Pld2, Ctse, Usp16, Imp3, Sdhaf3, Gmeb1, Micu1, Qtrt1, Dmrt3, Poglut2, Hsh2d, Gdi2, Klf7, Flvcr1, Rpl18a, Zfp397, Nup205,
Mest, Dcun1d1, Spred1, Ilk, Dpy19l1, Il12b, Tut7, Prr23a2, Appl2, Ankrd33, Stx16, Notch1, Nphp4, Trbv14, Susd3, Cdipt, Noxo1, Rad54b, Kifc5b, Trmt10a, Atp8b2, Cox10, Cmtr2, Nol11, Traf2,
Endou, Whamm, Txndc11, Fbxo31, Zswim3, Arpc5l, Bmpr1a, Hnf1b, Cntrl, Esyt1, Pcdhgb5, Ffar3, Hpf1, Tyro3, Usp19, Tet2, Zfp217, Tmem222, Wdr18, Esrra, Tbc1d9, Gnl3, Ltk, Garin1a, Trp53tg5,
Wwc2, Chordc1, Gsto2, Gm21974, Styxl1, Rap2a, Tmem33, Tmem167b, Cfap53, Ebf3, H2-Ob, Myl12b, Cby3, Phxr2, Dnttip2, F8, Gimap5, Spmip2, Fbxo6, Bag4, Noc4l, Tango2, Krcc1, Lin37, Stard10,
Dlg1, Ccdc40, Mbd5, Sfxn4, Wls, Chmp4b, Tsg101, Sugt1, 5730596B20Rik, Nppc, Mbd3, BC024978, Oas1h, Gtpbp10, Ephb3, Plekhf2, Ccdc186, Arl11, Sh3rf1, Atp13a3, Gpr142, H1f5, D17H6S53E, Spink2, Ift38,
Nanog, Blzf1, Cryzl2, Amdhd2, Apobec3, Stag3, Cul9, Cog5, Dld, Lclat1, Ampd3, Cep170, Wbp1l, Ankrd12, 4933407L21Rik, Usp14, Abcb9, Ubap2, Eif3l, Morc3, Tmbim4, Arfgap1, Trip11, Lrch4, Proser1,
Trim7, Ttc32, Nek11, Cspp1, Bptf, Tll2, Akr1e1, Cd53, Foxk2, Mtnd5, Cd274, Slc5a8, Il1r1, Prmt3, Mapk7, Rabl3, Senp5, Spesp1, AU041133, Lsm5, Mical2, Fam161b, Acap2, Acadsb, Anapc4,
Vat1l, Pms2, Cpt2, Slc6a16, Nsun5, Fads1, Marchf5, S1pr5, Tal1, Snta1, Zfp524, Ifitm3, Opa1, Sephs2, Vmac, Ywhaz, Rnf135, Dnajc14, Phb2, Rela, Cinp, Rraga, Tssk3, Rps15, Or1d2,
Nsun4, Shroom3, Zeb2, Msh3, Pbx1, Gm28036, Eid2b, Gpi1, Pih1d2, Ccdc77, Fscn1, Slc23a4, 9130213A22Rik, Rab37, Vcpkmt, Rhcg, Gstt2, Tmem80, Bccip, Ndufb5, Smdt1, Arhgef37, Wdfy4, Cemip2, Klhdc4,
Caly, Stard13, Pmaip1, Cops5, Iftap, Eddm13, Tnfaip3, Rrs1, Samd9l, Cldn12, Xrn1, Rbsn, Tagap, Snx27, Ehbp1l1, Yars2, Spmip8, Mesd, Igfals, Asl, Larp4b, Zfp825, Ufl1, Blmh, Fgfr1op2,
Brca1, Slc15a4, Yrdc, Tbx20, Ccnb2, Fes, Lrp11, B4galt7, Rpl41, Mideas, Cnot4, Pcdhga10, Pdia3, Miip, Fbxo28, Usp38, Socs3, Mink1, Cyth4, Sgf29, Ankra2, Vax1, Pigc, Zfp637, Ube2t,
Usp6nl, Zfp110, Dusp3, Wars2, Hoga1, Mrps5, Ppp2r3d, Dazl, H2bc7, Klhl18, Cdc45, Pkn3, Zc3hc1, Angel2, Aldh18a1, Gtf2i, Oplah, Derpc, Gpt2, Trim59, Siah1a, Vwa8, Pias4, Calm2, Rrp12,
Ccdc162, Ap1g1, Npepps, Ccdc12, Cdc27, Pik3r6, Tax1bp1, Yae1d1, Bub3, Cxxc1, Slc16a1, Rab8a, Ppid, Fasn, Eif4g1, Myo10, Tmem144, Fam53a, Tmtc4, Dlx1, Bcl2, Ankrd17, Pacrgl, Mcf2l, Boll,
Abcc4, Snapc2, Hoxd10, Gdpd5, Cpne1, Irgq, Slc52a3, Uqcrb, Actg1, Meis2, Sgk1, Bard1, Morc2b, Coa8, Commd1b, Arpp19, Relch, Ifi47, Fnbp4, Ss18l2, Sox30, Pex11b, Thap2, Camta1, Rbm43,
Rln3, Donson, Rps6kb2, Ubl5, Tmem170b, Cmc2, Cdk12, Ncbp1, Colec12, Cdkl2, Msh5, Ppp2r5d, Taf4b, Cbln2, Coro2a, Ewsr1, Sel1l, Cecr2, Akna, Cntln, Egflam, Kcnk2, Cdk5rap1, Nol9, Mbtps1,
Ppwd1, Abi3, Rfwd3, Ssr2, Cd47, Spi1, Mrpl21, Hp, Rai1, Trgj2, Nfix, Emc3, Eloa, Atf6, Gpr68, Tle3, Chchd3, Ube2b, Tes, Fblim1, Lmbr1, Mettl8, Metap2, Zfp532, Fat4,
Ifngr2, Bclaf1, Hey2, Itfg2, Ntrk3, Ythdc1, Cox17, Pdlim2, Elp5, Adipor2, Poldip2, Enho, Anapc5, Slc30a3, Wipi1, Fbxo34, Timm8b, Megf10, Mbnl1, Rpl9-ps1, Set, Rasal3, Oasl2, Selenom, Hnrnpu,
Fcrl1, Plcl1, Creld2, Gzf1, Rhou, Mtmr14, Barx2, Gtf3c6, Champ1, Cdpf1, Mcrip1, Gucd1, Edf1, Bola1, Cnrip1, Spata1, Prorp, Chmp1a, Pdcd6, Arsa, Pdcd6ip, Itgav, Prkcsh, Psmc4, Sec31a,
Igsf8, Nfic, Agpat1, Tpd52l2, Lman2, 1110004F10Rik, Gem, Zfp382, Coq5, Vamp1, Extl2, Fam227b, Kcp, Psme3, Fam72a, Ndufb8, Scrib, Yod1, Tspan4, Ccbe1, Btbd8, Ccar1, Prdm12, Morc2a, Tmem39a,
Nfs1, Mcts1, Rmp64, Fam3a, Fhl2, Hdac5, Cdnf, Tex12, Gpr137, Ndc1, Fbxo32, Mtnd4, Rhoa, Fitm2, Mettl2, Rad21, Cep19, Exosc8, Serpinb9, Braf, Pik3r5, Btbd9, Itpk1, H2bc4, Zbtb22,
Zfp263, Rufy1, Scrn2, Mars1, Fam98c, Dym, Lrrc59, Cept1, Slc25a38, Amdhd1, Itprip, Cfap210, Ppfia3, Pum3, Zfp526, Mapda, Tex261, Slf1, Nacc1, Pex13, Bhlha15, H2ac7, Lmtk2, Trmu, Tspyl2,
Tmppe, Cstf1, Mtpn, Baz1b, Phf23, Setbp1, Scnm1, Dnmt3a, Acox3, Usp22, Brme1, Wwc1, Igll1, Rbx1, Scd2, Taf7l, Ift172, Wwp1, Hrk, Ahnak2, Rfx5, Dnaaf5, Tnfrsf9, Uqcrfs1, Gstm6,
Cebpd, Ran, Epg5, Crabp1, Adat1, Prss46, Itpa, Sema6b, Utp20, Zfp300, Mtnr1a, Efnb1, Utp25, Pou4f1, Repin1, Rpl28, Klhl22, Atp8b1, Sinhcaf, Ovca2, Zmat5, Rpl11, Yaf2, Pak4, Lap3,
Fam151b, Tmem70, Galnt1, Ralbp1, Akain1, Sumo3, Scfd1, Slc38a6, Xpnpep3, Sart3, Stk24, Ccng2, Scarb2, Uqcc6, Gga1, Ghr, Ext2, Tfap4, Atxn7l2, BB014433, Fzd7, Pnkd, Zbed6, Mrfap1, Ift70b,
Gcc2, Clptm1, Rlf, Ier3ip1, Aste1, Smpd3, Mccc2, Ggnbp2, Gmcl1, Kifbp, Hip1r, Peg12, Vps50, Rnmt, Inafm2, Phf21a, Lias, Lipe, Acat1, Dus4l, Rrp15, Timm9, Prkrip1, Pramel1, Dnaja3,
Adcy3, Ap2a1, Gpatch3, Bcr, Nlrc4, Ipo9, Lrrfip2, Atg2b, Tbx18, Trim17, Pik3r2, Alpl, Igf1r, Mmgt2, Abtb2, Daam1, Stx12, Rprd1b, Mars2, Gfi1b, Thg1l, Cnot10, Il1rap, Trim12c, Mafk,
Ccr6, Lrrc8b, Ptp4a3, Piwil2, Abcd3, Sfxn1, Polr1c, Socs5, Fut8, Dusp22, Ap5z1, Supt4a, Hk1, Klc1, Stat5b, Alg12, Cenpe, Tmed10, 4930503L19Rik, Srd5a3, Fgd3, Frg1, Bcas2, Rapgef3, Marchf1,
Eps8l2, Fam219a, Vwf, CN725425, Agrp, Commd1, Mroh8, Ccdc71, Map3k2, Arl2, Tenm4, Abhd14a, Kctd11, Nrbf2, Gcsh, Vps16, Pop7, Rnf215, Krt82, Mnt, Pde4b, Myef2, Fbxl20, Ccnjl, Pard6g,
Bbx, Mtnd2, Eif1b, Kpna1, Hoxc5, Camkk2, Atp1a2, Scap, Naa16, Rwdd2b, Hat1, Ppp5c, B2m, Eif3f, Dnajc2, Oas1b, Ppp1r9a, Them7, Nat8, Smg7, Adap1, Mgp, Fip1l1, Txndc15, Hrob,
Dnph1, Gh, Stac3, Ufsp2, Atad1, Tspan8, App, Nup54, Wbp1, Mrps14, Gpbp1l1, Rgs10, Psmd3, Slc35e3, Cirsr, Flot2, Spry1, Pitx3, Hecw2, Rcc1l, Ric8b, Cetn3, Tial1, Snca, Gm17535,
Sec23b, Gprin1, Shpk, Ptpn18, Atxn1, Smg6, Thap12, Cdk2ap1, Mydgf, Zfp623, 3110070M22Rik, Rps6ka3, Zfp952, Glrx5, Zfp398, Dclre1b, Mtrr, Exoc2, Sumf1, Gtf2h5, Lfng, Gpn2, Rtkn, Ppp4c, Tlk1,
Cyp1b1, Sigmar1, Cep104, Slc17a9, Atg3, Rad51d, Nek4, Oat, Sgta, Cdkn2d, Tpr, Faf1, Lnpep, Slc3a2, Fam50b, Mlf1, Ppp1r13l, Pbp2, Prr14l, Dand5, Eral1, Ncor2, Pimreg, Pde6d, Stxbp5,
Hspa8, Rnf141, Pcnt, Bag1, Bicd2, Zbtb38, Map3k15, Ptpre, Edrf1, 1810010H24Rik, Zfp329, Btbd18, Rnaseh2c, Hmg20a, Islr2, Cox7c, 2610318N02Rik, Or5a3, Kazn, Zswim9, Nrg2, Sh3bp2, Parp11, 2010109A12Rik, Prima1,
Rilp, Capn3, Lypd4, Rbm27, Cbfb, Ica1l, Mrpl20, Faap20, Sos1, Nme1, Pinlyp, Atp7a, Phldb1, Zhx2, Gfpt1, Nat8f1, Lrrc27, Hmox1, Trpv4, Tpm1, Mrpl50, Sox13, Mep1a, Fhod1, Fubp3,
Acsl3, Eme1, Pld4, Irf8, Cep295, Coro1c, Ndufab1, Atg4b, Piezo2, Amz2, Atp9b, Dgat1, Phkg1, Odf2l, Smg9, Fry, Terb1, Nop56, Nagk, Hps4, Lgals7, Prkg2, Hpcal1, Pcdh1, Galnt3,
Suclg1, Zfp786, Grn, Gm20708, Kif2a, Sirt6, Appbp2, Naif1, Smpd4, Med7, Bmp7, Slf2, Ppcs, Etv5, Hook1, Cdh22, Cd79b, Abhd10, Lrrc51, Spast, Sec24d, Atp5pd, Trappc4, Cystm1, Otud7b,
Samtor, 6430550D23Rik, Tcerg1, Rfc1, Scp2, Slc36a4, Skp1, Zbtb7a, Kat7, Ssr4, Lrrc41, Vps26a, G0s2, Apold1, Golim4, Dap, Pmm1, Rad52, Matcap1, Dedd, Slc75a1, Utp15, Haus7, Kbtbd4, Gm14403,
Moap1, Ercc3, Tfpt, Col16a1, Pnldc1, Lrrc4b, Trp53, Vldlr, Sh3tc1, Nfatc3, Dnaaf6, Secisbp2, Rnf19b, Tcam1, Vkorc1, Slc24a3, Erich4, Cep128, Pno1, Vps4a, Epn1, Tlr6, Tcea2, Ankrd24, Ube2n,
Rbm48, Wdr38, Zfp961, Zfp141, Map4k5, Rfx3, Akap11, Sgo2b, Apobec1, Rasef, Ccnd3, Chst2, Vps26b, Raf1, Trim32, Kcnh2, Zfp1000, Slc25a17, Zfp553, Fgf10, Secisbp2l, Rtcb, Thoc1, Ythdf3, Qsox1,
Tmem164, Clta, Fbxo7, Ccdc177, Zfp696, Psmb2, Gm26965, Exoc4, Cenpn, Ifi27, Smyd3, Tab1, Zfp658, Cnnm4, Slc38a8, Memo1, Acvr1c, Pm20d2, Pcdhgc3, Mrpl10, Arhgef7, Ankrd40, Ergic1, Fnta, 2810021J22Rik,
Atg12, Rasal1, Dscam, Slc44a1, Trnau1ap, Tnik, Mfsd2a, Slc25a42, Rom1, Smim45, Rbm26, Fbxl9, Zfp764, Dhrs13, Adamtsl5, Mtor, Bdh2, Atg5, Prrt4, Gpat2, Wfdc13, Hoxb9, Psmd1, Tnnt2, Dars2,
Nop2, Adnp, Hira, BC048562, Tada1, Wdr41, Yme1l1, Nabp1, Cdc14a, Tjap1, Fcsk, Uchl3, Ifit1, Efcab6, 4833439L19Rik, Hprt1, Zfp444, Pdxk, Rpl7a, Kctd1, Tpm3, Rmnd5a, Gatad1, Nr1h2, Pygb,
Irx5, Arf4, Cct7, Impdh1, Fbxo16, Anp32a, Tk2, Mitd1, Guf1, Cited2, Gnptab, Mrpl16, Lamb3, Myg1, Cp, Gbp8, Cenpt, Gm5464, Zfp395, Clec2d, Trip13, Gcnt1, Kctd18, Pafah1b1, Slc2a4,
Alg8, Ncoa2, Gm11168, Smcr8, Mettl21a, Ulk3, Ttll9, Cpeb1, Tspan32, Epc1, Cage1, Prxl2a, Dync2h1, Fancl, Ca4, Cks1b, Crebl2, Kif3b, Hnrnpc, Dcaf17, Adcy7, Acaca, Cdca7l, Eea1, Xrcc1,
Ralb, Zscan2, Cdk9, Anapc7, Trim52, Stk31, Syngr2, Bmpr2, Klhdc9, Ipcef1, Bdh1, Vps52, Trim34a, Nnat, Zfp11, Gad2, Upf3b, Dcp2, Cdk18, Eif5b, Synj2, Cbx6, Snrpc, Spdye4b, Cox6b1,
Fdxacb1, Ubtd2, Spns3, Slc2a3, Pard3b, Adamtsl2, Kyat3, Lsmem1, Ppp1r21, Ago1, Ift22, Prdm4, Oas1c, Atp9a, Frs3, Bhlhe41, Sumo1, Brd3, Zbed4, Ccdc6, Fkbp6, Pbdc1, S100pbp, P2rx4, Ccnk,
Rbks, Bcl6b, Ark2n, Bod1, Gck, Ulbp1, Nxf1, Fam209, Sart1, Med28, Zpbp, Calm3, Gpcpd1, Fancd2, Zfp768, Zfp935, Drg2, Zfp213, Dph3, Emc8, Syncrip, Ifitm5, Hs3st1, Mtmr9, Ptgr2,
Slc35b2, Etfb, Ftl1, Olfm1, Zfp599, Odr4, Trit1, Kptn, Samd15, Hnf4a, Gnpat, Anp32e, Ermp1, Selenop, Pttg1, Mtfr2, Rasgrp3, Tbl1xr1, Icmt, Rbm10, Rbm44, Sap30bp, Prr19, Abcf2, Ptprg
